NEK2 (Homo sapiens): relations recorded in curated interaction databases

NEK2 interacts with ACTBL2 (BioGRID) [PMID 29863498]; ANAPC1 (IntAct/BioGRID) [PMID 23288039, 29863498, 36736316]; ANAPC10 (BioGRID) [PMID 36736316]; ANAPC15 (IntAct/BioGRID) [PMID 26496610, 33961781]; ANAPC16 (BioGRID) [PMID 35271311, 36736316]; ANAPC2 (BioGRID) [PMID 29863498, 32307883, 35271311, 36736316]; ANAPC4 (IntAct/BioGRID) [PMID 23288039, 25673878, 25750436, 29863498, 35271311, 36736316]; ANAPC5 (BioGRID) [PMID 29863498, 33961781, 36736316]; ANAPC7 (IntAct/BioGRID) [PMID 23288039, 29863498, 36736316]; ANKFY1 (BioGRID) [PMID 29863498]; ANLN (BioGRID) [PMID 31586073]; ANXA2 (BioGRID) [PMID 29863498]; APOD (BioGRID) [PMID 29863498]; BECN1 (BioGRID) [PMID 31955515]; BFSP2 (IntAct/BioGRID) [PMID 28514442, 33961781]; BUB1B (BioGRID) [PMID 25673878]; C16orf87 (IntAct/BioGRID) [PMID 28514442]; CALML5 (BioGRID) [PMID 29863498]; CAPZA1 (BioGRID) [PMID 29863498]; CAPZA2 (BioGRID) [PMID 29863498]; CAT (BioGRID) [PMID 29863498]; CCDC85A (IntAct/BioGRID) [PMID 21900206, 33961781]; CDC16 (IntAct/BioGRID) [PMID 20360068, 26496610, 29863498, 35271311, 36736316]; CDC20 (BioGRID) [PMID 23160376, 25306918, 25673878, 32307883]; CDC23 (IntAct/BioGRID) [PMID 26496610, 29863498, 35271311, 36736316].
NEK2 interacts with CDC26 (IntAct/BioGRID) [PMID 20360068, 35271311, 36736316]; CDC27 (IntAct/BioGRID) [PMID 16648845, 25673878, 29863498, 32076268, 35271311, 36736316]; CDSN (BioGRID) [PMID 29863498]; CEP250 (BioGRID/HPRD) [PMID 9647649, 23443559]; CFAP97 (IntAct/BioGRID) [PMID 26496610]; CHEK1 (BioGRID) [PMID 15311285]; CHGA (IntAct/BioGRID) [PMID 21900206]; CIP2A (BioGRID) [PMID 25833693]; CLEC4C (BioGRID) [PMID 12386167]; CORO1A (BioGRID) [PMID 29863498]; CORO1C (BioGRID) [PMID 29863498]; CPLANE1 (BioGRID) [PMID 36736316]; CSN2 (BioGRID) [PMID 15147269]; CTNNB1 (BioGRID) [PMID 24501426]; DCTN1 (IntAct/BioGRID) [PMID 21900206]; DPP9 (IntAct/BioGRID) [PMID 28514442]; DSC1 (BioGRID) [PMID 29863498]; DSG1 (BioGRID) [PMID 29863498]; DTD1 (IntAct/BioGRID) [PMID 28514442, 33961781]; EDRF1 (IntAct/BioGRID) [PMID 21900206]; EEF1A1 (BioGRID) [PMID 29863498]; EEF2 (BioGRID) [PMID 29863498]; EIF4A1 (BioGRID) [PMID 29863498]; EIF4A2 (IntAct/BioGRID) [PMID 21900206]; ELAVL1 (BioGRID) [PMID 29931370].
NEK2 interacts with FANCA (BioGRID) [PMID 23806870]; FLG2 (BioGRID) [PMID 29863498]; FUNDC2 (IntAct/BioGRID) [PMID 30021884]; FZR1 (BioGRID) [PMID 23160376, 25673878, 26387737, 36736316]; GAPDH (BioGRID) [PMID 29863498]; GIT1 (IntAct/BioGRID) [PMID 21900206]; H4C1 (BioGRID) [PMID 29863498]; H4C11 (BioGRID) [PMID 29863498]; H4C12 (BioGRID) [PMID 29863498]; H4C13 (BioGRID) [PMID 29863498]; H4C14 (BioGRID) [PMID 29863498]; H4C15 (BioGRID) [PMID 29863498]; H4C16 (BioGRID) [PMID 29863498]; H4C2 (BioGRID) [PMID 29863498]; H4C3 (BioGRID) [PMID 29863498]; H4C4 (BioGRID) [PMID 29863498]; H4C5 (BioGRID) [PMID 29863498]; H4C6 (BioGRID) [PMID 29863498]; H4C8 (BioGRID) [PMID 29863498]; H4C9 (BioGRID) [PMID 29863498]; HNF4A (BIND) [PMID 14988562]; HNRNPA2B1 (BioGRID) [PMID 29863498]; HNRNPDL (BioGRID) [PMID 29863498]; HNRNPF (BioGRID) [PMID 29863498]; HNRNPH1 (BioGRID) [PMID 29863498].
NEK2 interacts with HNRNPK (BioGRID) [PMID 29863498]; HSP90AB1 (BioGRID) [PMID 29863498]; HSPA1L (BioGRID) [PMID 29863498]; HSPA5 (BioGRID) [PMID 29863498]; HSPA8 (BioGRID) [PMID 29863498]; HSPA9 (BioGRID) [PMID 29863498]; IFT140 (IntAct/BioGRID) [PMID 21900206]; IMMT (IntAct/BioGRID) [PMID 21900206]; JUP (BioGRID) [PMID 29863498]; KCNE3 (BioGRID) [PMID 33961781]; KIF24 (IntAct) [PMID 26290419]; LRRC15 (BioGRID) [PMID 29863498]; MAD1L1 (HPRD) [PMID 14978040]; MAD2L1 (BioGRID) [PMID 25673878]; MAPK1 (BioGRID/HPRD) [PMID 15358203]; MBP (BIND) [PMID 16184168]; MCC (IntAct/BioGRID) [PMID 21900206, 33961781]; MYH9 (BioGRID) [PMID 29863498]; MYO5A (BioGRID) [PMID 29863498]; NDC80 (IntAct/BioGRID/HPRD) [PMID 9295362, 12386167, 21900206]; NEDD9 (BIND) [PMID 16184168]; NEK11 (BIND/IntAct/HPRD) [PMID 15161910]; NMRK2 (BioGRID) [PMID 29863498]; NPM1 (BioGRID) [PMID 29863498]; ODF2 (IntAct/BioGRID) [PMID 26638075].
NEK2 interacts with PDE4DIP (IntAct/BioGRID) [PMID 21900206]; PIN1 (BioGRID) [PMID 18062707]; PKP1 (BioGRID) [PMID 29863498]; PPP1CA (IntAct/BioGRID/HPRD) [PMID 10880350, 22321011]; PPP1CB (BioGRID) [PMID 29863498]; PPP1CC (IntAct/BioGRID) [PMID 21382349, 23080069, 24116158, 24902662]; PPP1R12A (BioGRID) [PMID 29863498]; PPP1R2 (BioGRID/HPRD) [PMID 12221103]; PRDX2 (BioGRID) [PMID 29863498]; PRKN (BioGRID) [PMID 26387737]; PRMT1 (BioGRID) [PMID 29863498]; PRSS3 (BioGRID) [PMID 29863498]; PSMC2 (BioGRID) [PMID 29863498]; PSMC3 (BioGRID) [PMID 29863498]; PSMC4 (BioGRID) [PMID 29863498]; PSMC6 (BioGRID) [PMID 29863498]; PSMD2 (BioGRID) [PMID 29863498]; PTPRD (IntAct/BioGRID) [PMID 22305495]; RAB8A (IntAct) [PMID 32227113]; RARA (BioGRID) [PMID 29863498]; RHOB (IntAct) [PMID 19637314]; RITA1 (IntAct) [PMID 21102556]; RNF41 (BioGRID) [PMID 29560723]; RPLP0 (BioGRID) [PMID 29863498]; RUVBL2 (BioGRID) [PMID 29863498].
NEK2 interacts with S100A7 (BioGRID) [PMID 29863498]; SEMG1 (BioGRID) [PMID 29863498]; SEMG2 (BioGRID) [PMID 29863498]; SETD1A (BioGRID) [PMID 31076518]; SF3B3 (BioGRID) [PMID 29863498]; SMURF1 (BioGRID) [PMID 20804422]; SPTBN4 (IntAct/BioGRID) [PMID 21900206]; TANK (IntAct/BioGRID) [PMID 30561431]; TCEAL7 (BioGRID) [PMID 33961781]; TCF25 (IntAct/BioGRID) [PMID 21900206]; TCF4 (BIND) [PMID 16184168]; THRAP3 (BioGRID) [PMID 29863498]; TMOD3 (BioGRID) [PMID 29863498]; TPM3 (IntAct/BioGRID) [PMID 21900206]; TRIM21 (BioGRID) [PMID 29863498]; TRIM27 (BioGRID) [PMID 29863498, 33251042]; USP7 (BioGRID) [PMID 29863498]; VCP (BioGRID) [PMID 23383273]; VIM (BioGRID) [PMID 29863498].
NEK2 is in a complex with NEK11 (CORUM) [PMID 15161910]; SAV1 (CORUM) [PMID 21076410]; STK3 (CORUM) [PMID 21076410].